TE9
Homo sapiens, Harmonizome dataset CCLE Cell Line Gene Mutation Profiles

A immortal human esophagus-derived cell line cell that has the characteristics: Human esophageal squamous cell carcinoma (poorly differentiated) cell line. Not transplantable to nude mouse. TKG0260 (Deposited from Tohoku Univ.). (Cell Line Ontology, CLO_0051379)

Set type: cell line
Association: gene-cell line associations by mutation of gene in cell line
Measurement: gene mutation by hybrid capture sequencing

Genes (104):
NCOA3, GRIA3, COQ8B, CHEK2, LRP2, TP63, TBCK, TMEM123, TAF1L, MYLK, CNTN1, MATK, PAX5, STK31, GPC3, ARFGEF1, SCYL2, PIK3R4, HIF1A, ZAP70, STIL, MAML3, SMURF2, EPHA6, NFIA,
ROBO2, CSMD3, BCL11A, MAP2K1, MYLK2, PRKDC, MYH11, NPR1, BCL3, WNK1, RPTOR, TNIK, TLR4, SMARCB1, PCNA, GUCY2C, PTGS2, PIK3C2A, DDR2, TRPS1, ASTN1, ADAM28, PRKG2, ITPR2, MALT1,
MLLT3, EPHA10, CLK3, MAP3K14, MAP3K5, MAP2K6, FN1, KSR2, TEC, BIRC6, FLNB, CDC42, STK36, EDN1, ILK, VEGFC, ALDH7A1, ETV1, POMK, MAP3K9, PDE4DIP, HIPK3, SACS, KMT2C, NCAM1,
TP53, AKAP9, NR1H2, LRRK1, MECOM, TTN, NPM1, TNK1, ADGRG4, CEP43, PRKG1, EIF4A1, CLTCL1, PKDCC, CACNB2, ALPK1, SRPK2, PAX3, RPS6KL1, HNF1A, CAMK1G, CDH11, RIPK1, CHRNA5, COL1A1,
OBSCN, NGF, NCOA1, CDH3
